# Pancreatic Acinar cell - Pancreas

Organism: Homo sapiens
Source: Enrichr library HuBMAP ASCTplusB augmented 2022
Set type: marker genes of a cell type
Resource: https://hubmapconsortium.github.io/ccf-asct-reporter/

Genes (101):
TMEM54 TMEM123 RPS2 S100A13 RHPN2 FGF10 GP2 RFXANK PLPP2 PGAM5 SPR CELA3A MRPL17 MRPL24 TMEM177 REEP6 EMD DBNDD2 AMY2B PRSS1 RBPJL BAK1 MRPL28 PNLIPRP1 DPT
S100A11 SLC35F2 CELA3B ISOC2 SACK1H DYNC2I2 F2RL1 TOR4A TCFL5 RRP36 TNFRSF10B STYXL1 TAP2 SLC12A7 PNLIP ACY1 SPATA20 TRIP10 RCC1L PNLIPRP2 AMY2A SNAP47 REG1B MRPL15 GPX4
AURKAIP1 ZNF511 ENTPD6 RAB32 UNG CPA2 PLA2G1B PPP1R35 GET4 CTRB1 BCL2L1 LY6E NELFB CLPS PDXK MGME1 DCTD GFUS JPT2 MCAT MTFR1 CPB1 PPIL1 TOP1MT UROS
KRT18 BCL2L12 EEF2KMT CHCHD10 NOP9 IRF3 PDCD6 CELA2B GFER POLD2 SYCN REG1A CPA1 FADD KRT8 DTYMK CTRB2 DHCR24 CCNQ CELA2A BPNT1 RHOD VSIG10 SLX9 DNAAF5
SERPINI2
